Hyperferritinemia
Rattus norvegicus, Rat Genome Database disease ontology annotations

A finding of elevated serum level of FERRITIN. It is often associated with IRON OVERLOAD, repeated blood transfusions, malignancy, iron metabolic syndromes, virus infection, liver injury or dysfunction, and renal failure. Hyperferritinemia in iron metabolic syndromes (e.g., Still's diseases, and HEMOPHAGOCYTIC SYNDROME) is referred to as dysmetabolic hyperferritinemia. (MESH)

Identifier: DOID:9001887
Synonyms: Dysmetabolic Hyperferritinemia; Elevated Serum Ferritin; Raised Serum Ferritin; Ultrahyperferritinemia
Parent terms: is a iron metabolism disease
Child terms with annotated genes: hyperferritinemia-cataract syndrome (2); ISOLATED HYPERFERRITINEMIA (1)
Evidence codes: ISO sequence orthology

Genes annotated directly (1):
- Stab1 (stabilin 1): ISO from ClinVar

Further genes annotated to more specific terms (2):
- Eya1 (EYA transcriptional coactivator and phosphatase 1)
- Ftl1 (ferritin light chain 1)
